Transcription factor: Parp1 (poly (ADP-ribose) polymerase family, member 1)
Species: Mus musculus
Database: TFLink, small- and large-scale evidence

Targets (230):
Fbll1, Scamp2, Cd109, Aco1, Olfm3, Apod, Ubc, Aatf, Zfp68, Smpd3, Ntmt1, Actn3, Msmo1, Large1, Cux1, Nrxn2, Hagh, Drosha, Ctxn2, Maf1, Ube2i, Fn1, Hexim1, Elovl1, Gna11,
Papss1, 4933427D14Rik, Glra1, Il10, Grin1, Ldlrad3, Foxred1, Ctbp1, Clip1, Krt86, Arl5b, Def8, Rpl39, Gm20715, Lmna, Zzz3, Zfp105, Tmem59, Cand1, Mmp9, Bad, Lhx3, Bop1, Nos2, Chpf,
Zbed6, Abhd4, Gtpbp8, Mrpl58, Aco2, Eaf2, Usb1, Cenpn, Jagn1, Trp53bp1, Orc6, Prdx2, Zfp763, Tsr3, Cmc2, Srrm3, Otub1, Srpra, Usp3, Nup205, Rbm27, Alg9, Hrh3, Mapk8ip2, Mapk1ip1l,
Sharpin, Lrrc24, Mob1a, Cacng2, Kif11, Ttc39d, Nppb, Pknox2, Nudt21, Pard3, Disp2, Cul4a, Dad1, Hspa8, Klc2, Odf2l, Hnrnpk, Tsc2, Atp6v1b2, Phf5a, Srrt, Fgfrl1, Lamb1, Rela, Cdk4,
Txnrd1, Cwc22, Dipk2a, Dap3, Gclm, Arfrp1, Synj2, Sfxn3, Emx2, Vps9d1, Rundc3a, Miga2, Bdnf, Nr2c2, Dcun1d2, Ccdc92b, Psmc3, Pkd2l2, Arfgap2, Hmces, Zbtb48, Fscn1, Rnaseh2a, Dazap1, Pank2,
Tpbg, Nuak1, Hspa12a, Zfp963, Pdzd7, Sez6l2, Ogdhl, Snx15, Ahcyl1, Ambra1, Sap30, Lck, Sart3, Iscu, Tln1, Dnm1l, Nanos2, Tmem198, Nefm, Cc2d1a, Cep41, Mzt2, Sfi1, Loxl1, Gpr137,
Rchy1, Nkx2-1, Kat5, Plekhh3, Zc3h11a, Ezr, Tceanc2, Zfp276, Mapk11, Ppp1r18, Vcam1, Strada, Cyb5r4, Marchf4, Ginm1, Mterf3, Zswim8, Rab3c, Mtdh, Cplx3, Cntnap1, Zfp334, E2f1, Narf, Fbxw4,
Eef2kmt, Nbea, Rex1bd, Ptma, Dynll1, Adam9, Gamt, Prpf4, Otud4, Sh3bp2, Diablo, Scg2, Fam216a, Dst, Gm10382, Hpca, Set, Pdpr, Gpn3, Nradd, Kctd5, Vgf, Ccnf, Rps6ka1, Mbd5,
Rsl1d1, Asphd1, Rbis, Lats1, Cyp51, Col4a1, Meis3, Cdc23, AA474408, Npdc1, Brme1, Tbkbp1, Pgbd5, Fancb, Nfkb1, Bmp1, Scamp5, Fis1, Atp5f1c, Tmbim6, Ppil4, Chrnb2, H3-3a, Cc2d1b, Arl14ep,
Rmi1, Rps6ka2, Tmem94, Zdhhc24, Src
